regulation of Rho protein signal transduction
Nakaseomyces glabratus CBS 138, Gene Ontology annotations

Any process that modulates the frequency, rate or extent of Rho protein signal transduction.

Identifier: GO:0035023
Parent terms: is a regulation of small GTPase mediated signal transduction
Regulates: regulates Rho protein signal transduction
Aspect: biological process
Evidence codes: IEA electronic annotation

Genes annotated directly (1):
- CAGL0K12452g: acts upstream of or within, IEA
